Organism: Homo sapiens
Source: Orphanet rare diseases and associated genes

Associated genes (1):
- FAR1 (fatty acyl-CoA reductase 1): disease-causing germline mutation(s), PMID:33239752

Disease: Spastic paraparesis-cataracts-speech delay syndrome
A rare disorder of fatty acid biosynthesis characterized by spastic paraparesis, bilateral congenital/juvenile cataracts, gross motor developmental delay, speech delay and truncal hypotonia. Seizures in infancy can also be observed. Patients have elevated levels of ether lipids including plasmalogen. Majority of the affected individuals have normal brain imaging and normal growth. No microcephaly or dysmorphic features were reported.
Identifier: ORPHA:615938
Parent terms: is a Disorder of phospholipids, sphingolipids and fatty acids biosynthesis with central nervous system predominant involvement; is a Neurometabolic disease; is a Autosomal dominant complex spastic paraplegia; is a Metabolic disease with cataract
